antiphospholipid syndrome
Rattus norvegicus, Rat Genome Database disease ontology annotations

An autoimmune disease that is characterized by recurrent venous or arterial thrombosis and/or fetal losses associated with characteristic elevated levels of antibodies directed against membrane anionic phospholipids (anticardiolipin).

Identifier: DOID:2988
Synonyms: Anti Phospholipid Antibody Syndrome; Antiphospholipid Antibody Syndrome; antiphospholipid antibody syndromes; anti phospholipid syndrome; APS; Hughes syndrome
Parent terms: is a autoimmune disease of cardiovascular system; is a syndrome
Evidence codes: ISO sequence orthology

Genes annotated directly (14):
- Apoh (apolipoprotein H): ISO PMID:24642748
- Ccl5 (C-C motif chemokine ligand 5): ISO PMID:26283469
- Cd4 (Cd4 molecule): treatment, ISO PMID:7914411
- Cd40lg (CD40 ligand): ISO PMID:16188945
- Crp (C-reactive protein): ISO PMID:17014014
- Pf4 (platelet factor 4): ISO PMID:26283469
- Plat (plasminogen activator, tissue type): ISO PMID:16320350
- Pparg (peroxisome proliferator-activated receptor gamma): ISO from CTD PMID:28182703
- Ppbp (pro-platelet basic protein): ISO PMID:26283469
- Proc (protein C, inactivator of coagulation factors Va and VIIIa): ISO PMID:25196808
- Rasgrp1 (RAS guanyl releasing protein 1): ISO from ClinVar PMID:25741868
- RT1-Ba (RT1 class II, locus Ba): ISO PMID:11157139
- RT1-Bb (RT1 class II, locus Bb): ISO PMID:11157139
- RT1-Db1 (RT1 class II, locus Db1): ISO PMID:11157139
